ATP11AUN (Homo sapiens): relations recorded in curated interaction databases

ATP11AUN interacts with MAPT (IntAct) [PMID 26402096].